RHBDL2 (Homo sapiens): relations recorded in curated interaction databases

RHBDL2 interacts with EFNB2 (HPRD) [PMID 15047175]; EFNB3 (BioGRID/HPRD) [PMID 15047175]; H1-2 (IntAct/BioGRID) [PMID 30021884]; NOTCH1 (BioGRID) [PMID 36351890]; OTUD7B (BioGRID) [PMID 36351890]; SLC35B4 (IntAct/BioGRID) [PMID 32296183]; TMBIM6 (IntAct/BioGRID) [PMID 32296183].